Organism: Mus musculus
Source: Gene Ontology annotations
Aspect: biological process
Evidence codes: IDA direct assay; IEA electronic annotation; IGI genetic interaction; IMP mutant phenotype; ISO sequence orthology; ISS sequence or structural similarity

Genes annotated directly (11):
- Axin2 (axin 2): acts upstream of or within, IGI with Rbpj PMID:22711842
- Bmp4 (bone morphogenetic protein 4): involved in, ISS; IEA; ISO
- Foxh1 (forkhead box H1): involved in, IMP PMID:15363409
- Isl1 (ISL1 transcription factor, LIM/homeodomain): involved in, IEA; ISO
- Lrp2 (low density lipoprotein receptor-related protein 2): involved in, IMP PMID:26822476
- Mef2c (myocyte enhancer factor 2C): involved in, IMP PMID:15890826
- Mesp1 (mesoderm posterior 1): involved in, IDA PMID:18593560
- Rbpj (recombination signal binding protein for immunoglobulin kappa J region): acts upstream of or within, IGI with Axin2 PMID:22711842; IMP PMID:22711842
- Smarcd3 (SWI/SNF related BAF chromatin remodeling complex subunit D3): acts upstream of or within, IMP PMID:17519332
- Wnt11 (WNT family member 11): involved in, IGI with Wnt5a PMID:22569553
- Wnt5a (WNT family member 5A): involved in, IGI with Wnt11 PMID:22569553

GO term: secondary heart field specification
The process that results in the delineation of a specific region of the lateral mesoderm into the area which will form the majority of the mesodermal component of the right ventricle, arterial pole (outflow tract) and venous pole (inflow tract).
Identifier: GO:0003139
Synonyms: second heart field specification; SHF specification
Parent terms: is a heart field specification
